GO term: exogenous lipid antigen binding
Species: Homo sapiens
Database: Gene Ontology annotations
Description: Binding to an exogenous lipid antigen (examples include microbial lipids and glycolipids).
Identifier: GO:0030884
Parent terms: is a lipid antigen binding
Aspect: molecular function
Evidence codes: IBA biological aspect of ancestor; IDA direct assay; NAS non-traceable author statement

Genes annotated directly (5):
- CD1C (CD1c molecule): enables, IDA PMID:21167756; IBA
- CD1D (CD1d molecule): enables, IDA PMID:10523605; IBA
- CD1E (CD1e molecule): enables, IBA
- CD1B (CD1b molecule): enables, IBA
- CD1A (CD1a molecule): enables, IBA

Complexes and other annotated entities (1):
- CD1B-B2M complex: enables, NAS PMID:16874306
